Organism: Rattus norvegicus
Source: miEAA, KEGG mature

microRNAs (3):
- rno-let-7i-5p
- rno-miR-203a-3p
- rno-miR-21-5p

microRNA set: Graft-versus-host disease
